Structure: digastric
Species: Mus musculus
Database: Alliance of Genome Resources curated wild-type expression
Identifier: EMAPA:25134
Parent terms: is a facial muscle; is a skeletal muscle
Aspect: anatomical structure

Genes expressed here (2):
- Mstn (myostatin): (TS28, northern) PMID:9139826
- Pitx2 (paired-like homeodomain transcription factor 2): (TS28, knock-in reporter) PMID:17166778
